Compound: brefeldin A
Species: Homo sapiens
Database: DSigDB
Evidence: PubChem bioassay activity

Targets (22):
- CFTR (CF transmembrane conductance regulator)
- EPAS1 (endothelial PAS domain protein 1)
- GMNN (geminin DNA replication inhibitor): Potency 0.6513 uM
- HIF1A (hypoxia inducible factor 1 subunit alpha)
- IDH1 (isocitrate dehydrogenase (NADP(+)) 1): Potency 0.058 uM; Potency 0.4109 uM
- IL1B (interleukin 1 beta)
- MDM2 (MDM2 proto-oncogene)
- MDM4 (MDM4 regulator of p53)
- MITF (melanocyte inducing transcription factor)
- NCOA3 (nuclear receptor coactivator 3)
- NFE2L2 (NFE2 like bZIP transcription factor 2): Potency 0.2311 uM
- NR0B1 (nuclear receptor subfamily 0 group B member 1): IC50 0.13426 uM
- NR2E3 (nuclear receptor subfamily 2 group E member 3)
- NR2F2 (nuclear receptor subfamily 2 group F member 2)
- NR5A1 (nuclear receptor subfamily 5 group A member 1)
- NR5A2 (nuclear receptor subfamily 5 group A member 2)
- OPRD1 (opioid receptor delta 1)
- OPRM1 (opioid receptor mu 1)
- PAX8 (paired box 8): AC50_uM 0.26 uM
- PRNP (prion protein (Kanno blood group)): IC50 3.505 uM
- SMAD3 (SMAD family member 3): Potency 0.058 uM; Potency 0.1158 uM; Potency 0.1259 uM
- TDP1 (tyrosyl-DNA phosphodiesterase 1): Potency 0.0146 uM; Potency 0.0731 uM; Potency 0.5805 uM; Potency 0.6513 uM
